pseudohyphal growth: increased (3',5'-cyclic AMP | ammonium sulfate)
Saccharomyces cerevisiae S288C, Saccharomyces Genome Database phenotype annotations

Parent terms: is a pseudohyphal growth: increased

Genes whose perturbation gives this phenotype (1):
- PDE2 (3',5'-cyclic-nucleotide phosphodiesterase PDE2): null, homozygous diploid, filamentous growth stimulated under nitrogen rich conditions in the presence of cAMP PMID:9384580
